carbamoyl-phosphate synthase (ammonia) activity
Homo sapiens, Gene Ontology annotations

Catalysis of the reaction: 2 ATP + hydrogencarbonate + NH4+ = 2 ADP + carbamoyl phosphate + 2 H+ + phosphate.

Identifier: GO:0004087
Synonyms: carbamoyl phosphate synthase (ammonia) activity
Parent terms: is a ligase activity, forming carbon-nitrogen bonds
Aspect: molecular function
Evidence codes: EXP inferred from experiment; IBA biological aspect of ancestor; IEA electronic annotation; IMP mutant phenotype; ISS sequence or structural similarity

Genes annotated directly (2):
- CAD (carbamoyl-phosphate synthetase 2, aspartate transcarbamylase, and dihydroorotase): enables, IEA; ISS
- CPS1 (carbamoyl-phosphate synthase 1): enables, EXP PMID:23649895; EXP PMID:24813853; EXP PMID:6249820; IMP PMID:8486760; 3 more
